Organism: Macaca mulatta
Source: Gene Ontology annotations
Aspect: biological process
Evidence codes: IEA electronic annotation

Genes annotated directly (1):
- HHEX (hematopoietically expressed homeobox): involved in, IEA

GO term: negative regulation of cytoplasmic translational initiation
Any process that stops, prevents or reduces the frequency, rate or extent of cytoplasmic translational initiation.
Identifier: GO:1904689
Synonyms: down regulation of cytoplasmic translational initiation; down-regulation of cytoplasmic translational initiation; downregulation of cytoplasmic translational initiation
Parent terms: is a negative regulation of translational initiation; is a regulation of cytoplasmic translational initiation
Regulates: negatively regulates cytoplasmic translational initiation
